GO term: post-embryonic development
Species: Caenorhabditis elegans
Database: Gene Ontology annotations
Description: The process whose specific outcome is the progression of the organism over time, from the completion of embryonic development to the mature structure. See embryonic development.
Identifier: GO:0009791
Parent terms: is a multicellular organismal process; part of multicellular organism development
Child terms with annotated genes: larval development (350); post-embryonic animal morphogenesis (22)
Aspect: biological process
Further genes annotated only to more specific terms: 351
Evidence codes: IBA biological aspect of ancestor; IEA electronic annotation; IGI genetic interaction; IMP mutant phenotype

Genes annotated directly (24):
- cdk-4 (Cyclin-dependent kinase 4 homolog): involved in, IMP PMID:10518501
- cye-1 (G1/S-specific cyclin-E): involved in, IMP PMID:10952902
- fat-5 (Delta(9)-fatty-acid desaturase fat-5): involved in, IGI with fat-6, fat-7 PMID:16839188
- fat-6 (Delta(9)-fatty-acid desaturase fat-6): involved in, IGI with fat-5, fat-7 PMID:16839188
- fat-7 (Delta(9)-fatty-acid desaturase fat-7): involved in, IGI with fat-5, fat-6 PMID:16839188
- glh-1 (ATP-dependent RNA helicase glh-1): involved in, IMP PMID:8943022; IEA
- glh-2 (ATP-dependent RNA helicase glh-2): involved in, IMP PMID:8943022; IEA
- lin-1 (ETS domain-containing protein): involved in, IMP PMID:15342509
- lin-2 (Protein lin-2): involved in, IMP PMID:7262539
- lin-3 (EGF-like domain-containing protein;Protein lin-3): involved in, IMP PMID:7262539
- lin-7 (Protein lin-7 homolog): involved in, IMP PMID:7262539
- mlc-4 (Myosin regulatory light chain): involved in, IBA
- mls-1 (T-box transcription factor mls-1): involved in, IMP PMID:11799068
- nhr-80 (Nuclear hormone receptor family member nhr-80): involved in, IGI with fat-6 PMID:16839188
- ppt-1 (Palmitoyl-protein thioesterase 1): involved in, IMP PMID:15672447
- sma-2 (Dwarfin sma-2;MH2 domain-containing protein): involved in, IGI with sma-5 PMID:17535251; IEA
- sma-4 (Dwarfin sma-4;MH2 domain-containing protein): involved in, IGI with sma-5 PMID:17535251
- sma-5 (Mitogen-activated protein kinase sma-5;Protein kinase domain-containing protein): involved in, IGI with sma-4, sma-2 PMID:17535251
- unc-11 (Phosphatidylinositol-binding clathrin assembly protein unc-11): involved in, IMP PMID:10397769
- unc-59 (Septin): involved in, IMP PMID:7262539
- unc-63 (Acetylcholine receptor subunit alpha-type unc-63): involved in, IMP PMID:1945043
- unc-83 (KASH domain-containing protein;Nuclear migration protein unc-83): involved in, IMP PMID:7262539
- unc-84 (Nuclear migration and anchoring protein unc-84): involved in, IMP PMID:7262539
- unc-85 (putative histone chaperone asf-1): involved in, IMP PMID:7262539

Genes annotated directly: involved in, IEA (9):
- bed-3 (Zinc finger BED domain-containing protein 3)
- pak-1 (Serine/threonine-protein kinase pak-1)
- sem-4 (Spalt-like protein sem-4)
- daf-8 (Smad protein daf-8)
- tag-68 (Mothers against decapentaplegic homolog)
- C34E11.2 (MH2 domain-containing protein)
- sma-3 (Dwarfin sma-3)
- daf-14 (Smad-related protein daf-14)
- K09A11.1 (BED-type domain-containing protein)
